ELFN2 (Homo sapiens): relations recorded in curated interaction databases

ELFN2 interacts with ACAD11 (BioGRID) [PMID 33961781]; ATG16L1 (BioGRID) [PMID 37689310]; CALM1 (BioGRID) [PMID 33961781]; CALM2 (BioGRID) [PMID 33961781]; CALM3 (BioGRID) [PMID 33961781]; CDH1 (BioGRID) [PMID 25468996]; CTDSPL2 (BioGRID) [PMID 33961781]; DDX39A (BioGRID) [PMID 32393512]; DPP9 (BioGRID) [PMID 33961781]; ELFN1 (BioGRID) [PMID 33961781]; HNRNPH1 (BioGRID) [PMID 26760575]; INSIG2 (BioGRID) [PMID 32322062]; KCMF1 (BioGRID) [PMID 33961781]; PDF (BioGRID) [PMID 33961781]; PPP1CA (IntAct/BioGRID) [PMID 19389623]; RAB11FIP4 (BioGRID) [PMID 33961781]; RAC1 (BioGRID) [PMID 31871319]; RHOG (BioGRID) [PMID 31871319]; RHOH (BioGRID) [PMID 31871319]; TBC1D1 (BioGRID) [PMID 33961781]; TBC1D4 (BioGRID) [PMID 33961781]; TUBB1 (BioGRID) [PMID 33961781]; UBR4 (BioGRID) [PMID 33961781]; VIRMA (BioGRID) [PMID 29507755].